distance
Homo sapiens, Harmonizome dataset GeneRIF Biological Term Annotations

Set type: biological term
Association: gene-biological term associations from literature-supported statements describing functions of genes
Measurement: association by literature curation

Genes (55):
ACE, ACTN3, APOE, APP, AR, ASPG, ATL1, BAG1, BDNF, CA2, CALM1, CAPN2, CD47, CDH1, CEBPA, CHEK1, COTL1, CPLX3, CRYAA, CRYAB, CYBA, DEFA1, DGCR8, DNM2, ERBB2,
ERCC6L, GABPA, HBB, HBE1, HLA-A, HLA-B, HLA-C, IGF1, KMT2A, LAPTM4B, MAPT, MBD2, OXTR, PAX3, PCK1, PCNA, PRL, PTPN22, RB1, SIRPA, SLAMF6, SLC4A1, SLC6A4, SOX9, SRSF1,
TERF2, TFPI, TNFRSF1A, TOP2A, TP53
